# Stem cell, Stomach, Gastric Cancer

Organism: Homo sapiens
Source: CellMarker 2.0
Tissue: Stomach
Condition: Gastric Cancer

Marker genes (12):
- THY1 (Thy-1 cell surface antigen): reported as CD90; review (PMID 32849491)
- CD44v9: experiment (PMID 31607750)
- CD44 (CD44 molecule (IN blood group)): review (PMID 32849491)
- LGR5 (leucine rich repeat containing G protein-coupled receptor 5): experiment (PMID 31067475); review (PMID 32849491)
- LINGO2 (leucine rich repeat and Ig domain containing 2): review (PMID 32849491)
- PROM1 (prominin 1): reported as CD133; review (PMID 32849491)
- SOX2 (SRY-box transcription factor 2): experiment (PMID 31067475)
- CD24 (CD24 molecule): review (PMID 32849491)
- CCKBR (cholecystokinin B receptor): experiment (PMID 31067475)
- OLFM4 (olfactomedin 4): experiment (PMID 31067475)
- CXCR4 (C-X-C motif chemokine receptor 4): review (PMID 32849491)
- EPCAM (epithelial cell adhesion molecule): review (PMID 32849491)

Cell Ontology: CL:0000034
Papers: Dissecting the Single-Cell Transcriptome Network Underlying Gastric Premalignant Lesions and Early Gastric Cancer. Cell reports 2019 (PMID 31067475) | In silico chemical screening identifies epidermal growth factor receptor as a therapeutic target of drug-tolerant CD44v9-positive gastric cancer cells. British journal of cancer 2019 (PMID 31607750) | Cancer Stem Cells-Origins and Biomarkers: Perspectives for Targeted Personalized Therapies. Frontiers in immunology 2020 (PMID 32849491)
